transmembrane ascorbate ferrireductase activity
Macaca mulatta, Gene Ontology annotations

Oxidation of Fe(3+) to Fe(2+) on the outer side of a membrane coupled to the reduction of L-ascorbate to monodehydro-L-ascorbate radical on the inner side of a membrane. Electrons get transferred across the membrane during the reaction.

Identifier: GO:0140571
Synonyms: ascorbate-cytochrome b5 reductase activity; L-ascorbate-cytochrome-b5 reductase activity; L-ascorbate:ferricytochrome-b5 oxidoreductase activity
Parent terms: is a oxidoreduction-driven active transmembrane transporter activity; is a oxidoreductase activity, acting on metal ions
Aspect: molecular function
Evidence codes: IBA biological aspect of ancestor; IEA electronic annotation

Genes annotated directly (4):
- CYB561A3 (cytochrome b561 family member A3): enables, IBA; IEA
- CYB561D1 (cytochrome b561 family member D1): enables, IEA
- CYB561D2 (cytochrome b561 family member D2): enables, IEA
- CYBRD1 (cytochrome b reductase 1): enables, IBA; IEA
